Organism: Candida tropicalis MYA-3404
Source: Gene Ontology annotations
Aspect: cellular component
Evidence codes: IEA electronic annotation

Genes annotated directly (1):
- CDC11 (septin): located in, IEA

Further genes annotated to more specific terms (4):
BNR1 CDC10 CDC12 CDC3

GO term: cellular bud neck septin structure
Any of a series of septin structures that are localized in the bud neck of a budding fungal cell during the cell cycle.
Identifier: GO:0000399
Parent terms: is a cellular anatomical structure; part of cellular bud neck; part of cell division site
Child terms with annotated genes: cellular bud neck septin ring (4); cellular bud neck split septin rings (1)
